RIPL
Caenorhabditis elegans, Alliance of Genome Resources curated wild-type expression

Ring/pharynx interneuron, only direct connection between pharynx and ring

Identifier: WBbt:0005051
Parent terms: is a head neuron; is a RIP; is a embryonic cell; part of anterior ganglion (post)

Genes expressed here (26):
- ceh-41 (Homeobox domain-containing protein): (L4 larva Ce, in situ reporter) PMID:32814896
- ceh-38 (Homeobox protein ceh-38;One cut domain family member): (L4 larva Ce, in situ reporter) PMID:32814896
- glc-3 (Ig-like domain-containing protein): (Nematoda Life Stage, in situ reporter) PMID:33378642
- ceh-58 (Homeobox domain-containing protein): (L4 larva Ce, expression assay) PMID:32814896
- ttx-1 (Homeobox protein ttx-1): (L4 larva Ce, expression assay) PMID:32814896
- ceh-88 (Homeobox domain-containing protein): (L4 larva Ce, in situ reporter) PMID:32814896
- che-7 (Innexin): (Nematoda Life Stage, in situ reporter) PMID:19621339
- ceh-48 (One cut domain family member): (L4 larva Ce, in situ reporter) PMID:32814896
- ceh-89 (Homeodomain-only protein): (L4 larva Ce, expression assay) PMID:32814896
- exc-7 (RRM domain-containing protein): (newly molted young adult hermaphrodite Ce, expression assay) PMID:32550450
- ceh-21 (Homeobox protein ceh-21): (L4 larva Ce, in situ reporter) PMID:32814896
- lin-41 (Protein lin-41): (Nematoda Life Stage, expression assay) PMID:35622497
- unc-9 (Innexin;Innexin unc-9): (Nematoda Life Stage, in situ reporter) PMID:19621339
- ceh-44 (Homeobox protein cut-like ceh-44): (L4 larva Ce, expression assay) PMID:32814896
- ceh-100 (Homeobox domain-containing protein): (L4 larva Ce, expression assay) PMID:32814896
- ceh-82 (Homeobox domain-containing protein): (L4 larva Ce, in situ reporter) PMID:32814896
- ceh-27 (Homeobox domain-containing protein): (L4 larva Ce, in situ reporter) PMID:32814896
- ceh-74 (Homeobox domain-containing protein): (L4 larva Ce, in situ reporter) PMID:32814896
- ceh-30 (Homeobox protein ceh-30): (L4 larva Ce, in situ reporter) PMID:32814896
- gpa-16 (Guanine nucleotide-binding protein alpha-16 subunit): (Nematoda Life Stage, in situ reporter) PMID:10192394
- ceh-39 (Homeobox protein ceh-39): (L4 larva Ce, in situ reporter) PMID:32814896
- ahr-1 (Aryl hydrocarbon receptor protein 1): (Nematoda Life Stage, in situ reporter) PMID:15136141
- mbr-1 (Mblk-1-related factor 1): (Nematoda Life Stage, in situ reporter) PMID:33378642
- zag-1 (Zinc finger E-box-binding homeobox protein zag-1): (L4 larva Ce, in situ reporter) PMID:32814896
- pdf-1 (Pigment dispersing factor homolog pdf-1): (Nematoda Life Stage, in situ reporter) PMID:33378642
- unc-86 (Transcription factor unc-86): (Nematoda Life Stage, immunohistochemistry) PMID:2257628; (L4 larva Ce, expression assay) PMID:32814896; 1 more
